# P53 Signaling Pathway

Organism: Mus musculus
Source: PathWhiz, Enrichment Map gene sets
Note: members projected from human orthologs

Genes (13):
E2f1, Bax, Apaf1, Bcl2, Ccnd1, Cdk4, Cdkn1a, Rb1, Ccne1, Pcna, Cdk1, Gadd45b, Cdk2

Identifier: PW064774
